Organism: Xenopus laevis
Source: Alliance of Genome Resources disease annotations
Evidence codes: IEA electronic annotation

Associated genes (2):
- cd40.L (CD40 molecule, TNF receptor superfamily member 5 L homeolog): marker via orthology, IEA based on CD40 (Hsa)
- cd40.S (CD40 molecule, TNF receptor superfamily member 5 S homeolog): marker via orthology, IEA based on CD40 (Hsa)

Disease: renal artery obstruction
Narrowing or occlusion of the RENAL ARTERY or arteries. It is due usually to ATHEROSCLEROSIS; FIBROMUSCULAR DYSPLASIA; THROMBOSIS; EMBOLISM, or external pressure. The reduced renal perfusion can lead to renovascular hypertension (HYPERTENSION, RENOVASCULAR).
Identifier: DOID:2972
Synonyms: Renal Artery Obstructions; Renal Artery Stenoses; Renal Artery Stenosis
Parent terms: is a renal artery disease; is a kidney disease; is a Arterial Occlusive Diseases
